# negative regulation of collagen fibril organization

Organism: Mus musculus
Source: Gene Ontology annotations
Aspect: biological process
Evidence codes: IEA electronic annotation; IMP mutant phenotype; ISO sequence orthology; ISS sequence or structural similarity

Any process that stops, prevents or reduces the frequency, rate or extent of collagen fibril organization.

Genes annotated directly (2):
- Chadl (chondroadherin-like): involved in, ISS; IEA; ISO
- Emilin1 (elastin microfibril interfacer 1): involved in, IMP (occurs in aortic valve anulus; part of aortic valve morphogenesis) PMID:25056700

Identifier: GO:1904027
Synonyms: down regulation of collagen fibril organisation; down regulation of collagen fibril organization; down regulation of fibrillar collagen organization; down-regulation of collagen fibril organisation; down-regulation of collagen fibril organization; down-regulation of fibrillar collagen organization
Parent terms: is a negative regulation of extracellular matrix organization; is a regulation of collagen fibril organization
Regulates: negatively regulates collagen fibril organization
